BACAMPICILLIN
Homo sapiens, Probes & Drugs

Targets (8):
- DACA: inhibitor; drug target
- DACB: inhibitor; drug target
- DACC: inhibitor; drug target
- FTSI: inhibitor; drug target
- MRCA: inhibitor; drug target
- MRCB: inhibitor; drug target
- MRDA: inhibitor; drug target
- OPRK1 (opioid receptor kappa 1): biochemical pActivity 4.57
